Disease: autosomal dominant intellectual developmental disorder 50
Species: Xenopus tropicalis
Database: Alliance of Genome Resources disease annotations
Description: An autosomal dominant intellectual developmental disorder that has material basis in heterozygous mutation in the NAA15 gene on chromosome 4q31.
Identifier: DOID:0080233
Synonyms: autosomal dominant intellectual developmental disorder-50 with behavioral abnormalities; autosomal dominant mental retardation 50; INTELLECTUAL DISABILITY, AUTOSOMAL DOMINANT 50; MRD50; NAA15-RELATED DISORDER
Parent terms: is a autosomal dominant intellectual developmental disorder
Evidence codes: IEA electronic annotation

Associated genes (1):
- naa15 (N(alpha)-acetyltransferase 15, NatA auxiliary subunit): implicated via orthology, IEA based on NAA15 (Hsa)
